# ZSCAN4C-19796622

Organism: Mus musculus
Source: Enrichr library ESCAPE
Set type: gene sets from embryonic stem cell studies: binding targets, perturbation responses, interactions and screen hits
Resource: http://www.maayanlab.net/ESCAPE/

Up-regulated or higher (1387):
1110032F04Rik, 1110034N17Rik, 1700001J03Rik, 1700007H22Rik, 1700012E03Rik, 1700013G24Rik, 1700013H16Rik, 1700019A02Rik, 1700030M09Rik, 1700038P13Rik, 1700109H08Rik, 1810007D17Rik, 1810062G17Rik, 2210016H18Rik, 2210409E12Rik, 2310003L06Rik, 2310014F06Rik, 2310030G06Rik, 2410004I01Rik, 2500004C02Rik, 2610300M13Rik, 2810029C07Rik, 2810032G03Rik, 2810455D13Rik, 2810455O05Rik,
3830403N18Rik, 4833412C05Rik, 4930426D05Rik, 4930429E23Rik, 4930433N12Rik, 4930447I22Rik, 4930506C21Rik, 4930546C10Rik, 4930546K05Rik, 4930556J24Rik, 4930599N23Rik, 4932412D23Rik, 4933408N05Rik, 4933428M09Rik, 4933431E20Rik, 5031425E22Rik, 5330439M10Rik, 5730510P18Rik, 5830433I10Rik, 6330403L08Rik, 6430503K07Rik, 8030474K03Rik, 9130015A21Rik, 9330118A15Rik, 9330162012Rik,
9530082P21Rik, 9630013K17Rik, 9630045H20Rik, a, A230055J12RIK, A430060F13Rik, A430108G06Rik, A4galt, A530040E14Rik, A630034I12Rik, A830005F24Rik, A830052D11Rik, A930017M01Rik, AA986860, Aadac, AB041803, Abca5, Abca7, Abcb11, Abcb1b, Abcb5, Abcc5, Dcc, Abcg1, Abhd15,
Abi3, Acadl, Ackr4, Acp3, Adam32, Adam9, Adamts3, Adamts1, Adamts7, Adamts8, Adamtsl3, Adcy10, Adcy2, Adcy4, Adgrg6, Adgrv1, Adh4, Adh6a, AF067061, AF067063, Aff1, Afg2b, Ago4, Agpat3, Agtr1a,
Ahr, AI661453, AI747448, Aifm3, Akr1c12, Akr1c13, Akr1c14, Akr1c18, Akr1c21, Akr1cl, Alad, Alcam, Aldh5a1, Alk, Alkal1, Alox12e, Alox15, Aloxe3, Ambra1, Amigo1, Ammecr1, Amot, Amotl2, Ang, Ang2,
Ankrd22, Ankrd42, Ankrd44, Anks6, Ano2, Ano5, Anxa3, Anxa7, Ap1g2, Ap1s2, Ap3b2, Ap3m2, Ap5z1, Aph1b, Apof, Apol7b, Apol7e, App, Aqp3, Areg, Arg2, Arhgap42, Arhgap6, Arhgap9, Arhgef16,
Arhgef26, Arih2, Arl4c, Armc7, Arpin, Arrdc5, Arsi, Arsj, Dok1, Asb10, Asb16, Ascl1, Ascl2, Asns, Aspa, Asz1, Atad2b, Atf7, Atf7ip2, Atoh1, Atp10a, Atp12a, Atp1b1, Atp2c2, AU015836,
AU018829, AW112010, AW822252, Axin2, AY761184, B130020M22RIK, B130040O20Rik, B230208H11Rik, B230303O12Rik, B3gnt4, B3gnt8, B4galt6, B930001P03Rik, Bace2, Bach2, Bag3, Baiap2l2, Baiap3, Batf, BC005764, BC016495, BC016579, BC017647, BC018465, BC023829,
BC043934, BC048679, BC051019, BC057022, BC061212, BC080695, Bcas3, Bcl2l15, Bcorl1, Bend7, Bhmt, Bhmt2, Bin1, Bin3, Bmp6, Bmper, Bsn, Bst2, Btla, Btn1a1, Btn2a2, C030013E06Rik, C130073F10Rik, C1ql1, C1ql3,
C2cd4d, C330004P14Rik, C86695, C87161, Ca15, Ca4, Cables1, Cabs1, Cachd1, Hpca, Cacna1s, Cacna2d1, Calcoco2, Cald1, Calhm6, Calr4, Camk2d, Camkk2, Cpb2, Cask, Casp12, Castor1, Cbfa2t3, Cbll1, Cbln1,
Cc2d2a, Ccdc160, Ccdc172, Ccdc198, Ccdc24, Ccdc28a, Ccn1, Ccn2, Ccne2, Ccpg1, Ccser1, Cd163, Cd200r2, Cd24a, Cd274, Cd276, Cd300e, Cd34, Cd55, Cd55b, Cd63, Cdc50b, Cdh11, Cdh19, Cdh3,
Cdhr5, Cdk14, Cdkl1, Cdrt4, Cdt1, Cdx1, Cdx2, Cdx4, Ceacam10, Cep112, Cercam, Cfap206, Cfap299, Cfap61, Cftr, Cgn, Chl1, Chpf2, Chrdl1, Chrna1, Chrna4, Chrng, Chst15, Chsy3, Cidea,
Cilp, Cimap1b, Cimip3, Cited1, Cited2, Ckb, Clca1, Clcn5, Cldn9, Clec10a, Clic5, Clps, Clstn2, Clu, Clvs2, Cmbl, Cnksr1, Cnn2, Cnpy1, Cntnap2, Cobll1, Col11a1, Col13a1, Col2a1, Col4a5,
Col4a6, Col5a2, Col9a2, Colec12, Cox7b2, Coxfa4l3, Cpeb1, Cpeb2, Cplx2, Cplx3, Cpne8, Cpvl, Cpxm2, Cpz, Cracr2b, Crb2, Crb3, Crispld1, Cryge, Crygf, Cspg5, Csrnp2, Cst9, Cstdc1, Ct55,
Cthrc1, Ctsc, Cttnbp2, Cubn, Cux2, Cx3cl1, Cxcl10, Cxcl11, Cxcl12, Cxcl16, Cxcr4, Cyb5r2, Cyp1b1, Cyp26a1, Cyp26b1, Cyp2a4, Cyp2c23, Cyp2c70, Cyp2d22, Cyp2j9, Cyp2s1, Cyp3a11, Cyp4f15, Cyp4v3, CYPT9,
Cyyr1, D230046O15Rik, D630036G22Rik, D7Zem2, D830013H23Rik, D830016K09Rik, Dapk2, Dazl, DBPHT1, Dcaf12l1, Defb13, Dennd11, Derl3, Diaph2, Dkk1, Dkkl1, Dlgap1, Dll4, Dlx1as, Dmgdh, Dmrt1, Dmrt2, Dmrt3, Dmrta2, Dmrtc2,
Dnah6, Dnah7a, Dner, Dok7, Dpf3, Dppa3, Dram1, Drc11l, Dsc2, Dsg1b, Dsg2, Dspp, Dst, Dusp14, Dusp4, DUXBL, Dydc2, E030047P09Rik, E130116L18Rik, E330010L02Rik, E330016L19Rik, Ebp, Echdc2, Edn1, Eef2k,
Eeig1, Eepd1, Efemp1, Efna1, Efnb1, EG226955, Egfl6, Eif2c5l, Elf1, Elf3, Elf5, Elmo3, Eml1, Endod1, Entpd2, Eogt, Epb41l5, Ephb6, Ephx2, Ephx3, Eps8l2, Erap1, Erbb3, Erbin, Ercc4,
Erich2, Espn, Esx1, Ets1, Evx1, Exoc3l2, Exoc6b, F10, Fabp3, Fam110c, Fam110d, Fam117a, Fam162b, Fam169b, Fam171a1, Fam181b, Fam209, Fam24b, Fam50b, Fam89a, Fap, Fbln1, Fbp1, Fbxl7, Fbxo32,
Fbxw16, Fgd6, Fgf1, Fgf10, Fgf13, Fgf20, Fgf22, Fgf5, Fgf8, Fgfr2, Fhod1, Flacc1, Flnb, Flrt1, Flt1, Flvcr2, Fmn1, Fmo1, Fmo5, Fmr1nb, Fn3k, Foxa2, Foxc1, Foxd1, Foxd4,
Foxg1, Foxr1, Frem2, Frk, Frmd3, Frmpd1, Frzb, Fstl3, Furin, FUT10, Fut2b, Fyb2, Fzd10, Fzd7, Gaa, Gabra1, Gad1, Gadd45b, Galnt16, Gata2, Gata3, Gata4, Gata6, Gbp2, Gbp2b,
Gcgr, Gcm2, Ggt5, Gja4, Gjb2, Glb1l2, Gldc, Gli3, Glipr2, Glrx, Glrx2, Glt28d2, Gltpd2, Gm11545, Gm13032, GM1358, Gm4567, Gm5, Gm5126, Gm5576, Gm7696, Gm7932, Gm8613, Gm8978, Gm9124,
Gml2, Gmnn, Gngt1, Gpat2, Gpat3, Gpm6a, Gpr146, Gpr37l1, Gpr85, Gprc5a, Gprc5c, Gprin2, Gramd1b, Gramd1c, Grid2, Grin3a, Grip1, Grip2, Grk4, Grn, Gsap, Gsc, Gsc2, Gsdmd, Gstm2,
Guca2a, Gulo, Gzmm, H2-M10.1, H2-T10, H2-T22, H2bw2, H3c1, H4c2, Hdac8, Hdx, Hepacam, Heph, Herc6, Hes5, Hesx1, Hexa, Hexb, Hey2, Hhipl1, Hid1, Hmcn1, Hmgn3, Hmgn5, Hmx1,
Hmx2, Hnmt, Hormad2, Hoxa1, Hoxb1, Hoxb2, Hoxb4, Hoxb8, Hoxc11, Hoxc4, Hoxc6, Hoxc9, Hoxd1, Hoxd11, Hpn, Hps6, Hpx, Hs3st3b1, Hs6st2, Hsh2d, Hspb3, Htr3a, Id4, Ido1, Ido2,
Ifi35, Ifih1, Igf1r, Igf2bp1, Igf2bp2, Igf2os, Igfbp2, Igfbpl1, Igh-V3660, Igsf1, Ihh, Iho1, Ikzf2, Il15, Il15ra, Il17b, Il17f, Il17rc, Il17rd, Il18, Il6ra, Inpp5j, Irgm1, Irs1, Irs4,
Irx1, Irx2, Irx4, Isg15, Isl2, Islr2, Ism1, Itga1, Itih6, Itln1, Jag1, Jak2, Kank1, Kank4, Kazn, Kcnab2, Kcne3, Kcne5, Kcng3, Kcnh3, Kcnj10, Kcnk6, Kcnmb4os2, Kcnq2, Kcnq4,
Kcns3, Kctd12b, Kctd6, Khdc1a, Khsrp, Mpp1, Kif9, Kis2, Kit, Klf14, Klf15, Klf8, Klhl13, Klhl24, Klhl29, Klhl3, Klk10, Klk1b11, Klk1b22, Kremen2, Krt12, Krt18, Krt1c, Krt8, Krtap4-13,
Ktn1, Kynu, Lama5, Lamb3, Lats2, Lax1, Lclat1, Lcp2, Ldaf1, Lefty1, Leng9, Lgals4, Lgals6, Lgi1, Limk2, Tbx1, Lix1, Lmx1a, LOC433082, LOC434335, LOC548103, LOC625360, LOC628205, LOC639639, LOC675962,
Lonrf1, Lonrf2, Lonrf3, Loxl4, Lpar1, Lpar3, Lpar4, Lpar6, Lpin3, Lpl, Lratd2, Lrrn4, Lrcol1, Lrp5, Lrp8os2, Lrpap1, Lrrc15, Lrrc4, Lrriq1, Lrrk2, Lrrn1, Lrrn4cl, Ltb4r1, Ltc4s, Lurap1l,
Ly6g6e, Ly6k, Lyn, Lypd6, Lysmd3, Mab21l4, Macc1, Mael, Magea13, Magea9, Mageb11, Magec2, Mall, Mansc4, Map3k15, Matn2, Mbl2, Mbnl3, MCG_21548, Mcmdc2, Me3, Mep1b, Mettl24, Mettl27, Mex3b,
Mfsd12, Mfsd2b, MGC118608, Mgll, Mical2, Mid1ip1, Mir100hg, Mir124-2hg, Mir142hg, Mir503hg, Misp, Misp3, Mmp12, Mme, Mmp14, Mob3b, Mocos, Mogat1, Mogat2, Mon1b, Morc4, Mpp4, Mrln, Mrm1, Ms4a4b, Ms4a4d,
Msantd1, Mst1r, Msx1, Msx2, Mtch1, Mtus1, Muc1, Muc13, Muc19, Mup4, Mvp, Mycbpap, Mycl, Myh13, Myh3, Myh4, Myh8, Myh9, Myl6b, Mylpf, Myo18a, Nmi, Myo5b, Myocd, Myot,
Myoz1, N4bp2l1, Naalad2, Naip5, Naip6, Nanos3, Nat8f2, Nat8l, Neb, Nedd9, Nefm, Nek5, Neurog2, Nfatc4, Nfkbia, Nherf4, Niban1, Nipal2, Nipal4, Nkain4, Nkd1, Nkx2-2, Nkx6-2, Nlrc3, Nlrp4c,
Nlrp9b, Nlrx1, Nme5, Nod2, Nodal, Nol3, Nol4, Nox4, Npc1l1, Nppb, Nr2e3, Nr5a2, Nr6a1, Nrarp, Nrk, Nrsn1, Ntn1, Ntrk3, Nuak1, Nuggc, Nup62cl, Nxf7, Nxpe3, Nxt2, Oas1c,
Oas1h, Obox6, Odad4, Olfml2a, Ophn1, Or10a5, Or10al2, Or1e1c, Id3, Or1p1, Or2y10, Or2y11, Or2y12, Or2y7, Or4d6, Or52n4b, Or5an1c, Or6c217, Or6d12, Or8b35, Or9a2, Ostf1, Ott, Ovol2, P2rx4,
P3h2, Padi6, Palm, Panct2, Parm1, Parp12, Parp14, Parp4, Parp8, Patj, Patl2, Pax2, Pcdh18, Pcdh19, Pcdh20, Pcgf5, Pclo, Pde1c, Pde5a, Pdgfa, Pdgfb, Pdgfrl, Pdhx, Pdlim4, Pdpn,
Pdzk1ip1, Pdzrn3, Pdzrn4, Peg10, Peli2, Pgap6, Pgm5, Pgpep1l, Phactr2, Phaf1, Phc2, Phkg1, Phldb2, Phox2a, Pid1, Pigt, Pip4k2a, Pitx1, Pitx2, Pla2g12b, Pla2g4c, Pla2g4e, Pla2g7, Pla2r1, Plac1,
Plac8, Plagl1, Plek, Plekhf2, Plekhg3, Plekhh1, Plin2, Pls3, Plscr1, Plscr2, Plxna2, Plxnc1, Pnma5, Podn, Pof1b, Popdc3, Ppbp, Ppp1r36, Ppp1r42, Ppp4r4, Pramel13, Pramel17, Pramel31, Pramel39-ps, Pramel48,
Pramel6, Pramel7, Prdm1, Prdm8, Prickle3, Prkaa2, Prkag1, Prkcq, Prkd1, Prkg1, Prlr, Proca1, Prr15, Prr33, Prr7, Prrg3, Prss23, Prss46, Prtg, Psd3, Psmb10, Psmb8, Psme1, Ptafr, Ptar1,
Ptgds, Ptgr1, Ptgs2, Ptpn11, Ptpn13, Ptpn18, Ptpn20, Ptprb, Ptprz1, Pvalb, Pxdc1, Pmp22, Pxylp1, Rab11fip1, Rab11fip5, Rab18, Rab32, Rab39a, Rab9b, Rabep2, Radil, Ramp2, Rapgefl1, Rarres1, Rasgef1a,
Rasl10b, Rbbp7, RBMY1A1, Rbp1, Dsc1, Rdh10, Rec114, Rel, Relb, Rell1, Renbp, Rfx6, Rgma, Rgmb, Rgn, Rgs7bp, Rhbdl3, Rhof, Rhox4g, Rhox8, Rin3, Ripor1, Rit2, Rlim, Rnase4,
Rnd2, Rnd3, Rnf128, Rnf144b, Rnf182, Rnf185, Rnf19b, Rnf212, Rnf213, Rnf24, Rom1, Ror2, Rp2, RP23-336F11.32, RP23-394O9.3, Rspo2, Rtl5, Rtl8c, Rtp4, Rusc2, Rxra, S100a13, S1pr4, Saa2, Sall3,
Sapcd1, Sash1, Sash3, Satb2, Scml2, Scn1b, Sct, Scube3, Sdc4, Sdk1, Sema3c, Sema3e, Sema6b, Serinc5, Serpinb1a, Serpinb1b, Serpinb1c, Serpinb6b, Spic, Serpinb9b, Sertm1, Sez6, Sfmbt2, Sfrp2, Sp5,
Sgce, Sgo2b, Sgpl1, Sh2d4b, Sh3bp1, Sh3tc1, She, Shisa3, Shroom2, SIGLEC5, Sirpa, Sirt4, Sirt7, Sis, Six5, Slamf9, Slc13a4, Slc15a2, Slc16a9, Slc18b1, Slc19a3, Slc22a15, Slc22a23, Slc23a3, Slc24a5,
Slc25a31, Slc26a1, Slc26a9, Slc28a3, Slc2a3, Slc30a2, Slc35g1, Slc35g2, Nat2, Slc38a3, Slc38a5, Slc39a4, Slc39a5, Slc40a1, Slc43a3, Slc44a1, Slc45a2, Slc45a3, Slc49a3, Slc4a1, Slc4a5, Slc51a, Slc5a5, Slc5a6, Slc5a7,
Slc9a6, Slco2a1, Slco4c1, Slfn10, Slfn9, Sltm, Slx4ip, Smbd1, Smc1b, Smc2os, Smpdl3a, Snai1, Snhg11, Snph, Soat1, Sord, Sostdc1, Sox17, Sox18, Sox30, Sox6, Sp110, Sp140l1, Sp140l2, Sp8,
Spaca1, Spag9, Spdye4b, Sphkap, Spin2c, Sptb, Sptbn2, Sspo, St3gal6, Stag3, Stard8, Stat2, Stat5b, Stk31, Stk32a, Stk33, Stmn3, Stra6l, Stra8, Strip2, Sult2a2, Svopl, Sync, Synm, Synpo2l,
Syt1, Sytl4, T, Tab3, Tac4, Tacstd2, Taf7l2, Tagln, Tagln2, Taok3, Tap1, Tap2, Tapbp, Tbc1d30, Tbc1d8, Tbrg1, Tbx18, Tbx20, Tbx3, Tbx3os1, Tcaf1, Tceal5, Tchh, Tcn2, Tcpm1,
Tcstv1a, Tcstv3, Tcstv5a, Tcstv6a, Tdpoz4, Tdpoz5, Tdpoz8, Tdrd5, Tdrd7, Tdrp, Tead1, Tent5b, Terb2, Tes, Tesl1, Tex101, Tex11, Tex12, Tex13b, Tex16, Tex18, Tex19.2, Tfap2c, Tfcp2l1, Tfpi2,
Tgfb1, Thbs1, Thnsl2, Thsd7a, Ticam2, Tinagl1, Tlr2, Tlr5, Tm9sf5, Tmbim1, Tmem100, Tmem102, Tmem106a, Tmem140, Tmem144, Tmem200a, Tmem213, Tmem25, Tmem45b, Tmem92, Tmlhe, Tmprss2, Tmprss7, Tmsb15a, Tmtc2,
Tmtc4, Tnfaip6, Tnfaip8l3, Tnfrsf19, Tnfsf15, Tnk1, Tnnt3, Tox3, Tpd52l1, Tpm3, Tpo, Trim12c, Trim29, Trim30a, Trim34a, Trim43a, Trim43b, Trim61, Trim67, Trnp1, Trp53rkb, Trp63, Trpa1, Trpm6, Trpv5,
Tsga8, Tshb, Tslrn1, Tspan1, Tspan17, Tspan2os, Tspan32, Tsx, Ttc28, Ttn, Tulp2, Uap1l1, Uba1y, Ube2h, Ube2q2l, Ubtfl1, Ulbp1, Unc13b, Unc13d, Uox, Urgcp, Uroc1, Usp13, Usp26, Usp3,
Usp43, Usp46, Usp9y, Vamp5, Vash1, Vax1, Vgll3, Vmn1r53, Vmn1r174, Vmn1r227, Vmn1r32, Vnn1, Vstm2b, Vwa5b1, Was, Wdr81, Wfikkn1, Wls, Wnt2b, Wnt3, Wnt4, Wnt6, Wnt7a, Wnt8a, Xist,
Xkr4, Xlr3a, Xlr3c, Xlr4a, Xlr4b, Xlr4c, Xlr5c, Ypel2, Ypel5, Zbtb10, Zbtb42, Zbtb44, Zbtb46, Zc3hav1, Zc3hav1l, Zcchc18, Zdhhc2, Zdhhc24, Zfp109, Zfp182, Zfp202, Zfp264, Zfp352, Zfp36l3, Zfp467,
Zfp618, Zfp672, Zfp677, Zfp758, Zfp973, Zfpm1, Zfpm2, Znfx1, Znhit6, Zp3, Zscan5b

Down-regulated or lower (1316):
Bcl11a, Psip1, Platr26, Ca5a, Ccn3, Or7e178, Iqcg, Pmfbp1, Vmn1r201, 4930448N21Rik, Or10ak11, Mt1, Or8b37, 8430430B14Rik, Tpsg1, Asprv1, Sergef, Klk5, Nap1l5, Cdh2, Fam3d, Plcb4, A530065N20Rik, Kndc1, Fam236c,
Onecut2, Cdkl2, Irx5, 1700017G19Rik, 5033426E14Rik, Slc6a16, Epas1, Capsl, Prrg1, Wsb2, Itpka, Olig3, Nt5c, Or4c108, LOC545261, Ankrd13d, Aox1, Or6c76b, A430042E23Rik, Lag3, Mpped1, Mm2pr, Ifnar2, Rsph1, 1110002O04Rik,
EG619965, Mir124a-1hg, Actg-ps1, Cpne5, Eva1a, Saxo1, Ugt1a5, Scgb1c1, Aifm2, Cbarp, Lct, Vmn1r231, RP23-331L12.8, Dnmt3a, Kat2b, Tmem278, Dlk1, Zfp781a, Cyp2j13, Ociad2, Cdkl4, Slc5a8, Ech1, Inhbe, Fsd2,
Chrd, AI854517, Pcolce, Fam81a, Tmprss5, Kiss1r, Hycc2, Inhbb, Fem1al, Hsd17b14, Gm2a, Fank1, Tmem80, Plekhs1, Crisp1, Unc79, Pax8, Dnaaf1, Ptk2b, Pou6f2, Necab2, Stmn2, Tff3, Inf2, Ece1,
D830035M03Rik, Efhd1, Fstl1, Urah, Zdhhc15, Amer2, Abcc1, Pla2g2c, Lyzl4, Arhgef15, Clip3, Rhoc, Selplg, Zmat1, Rhobtb1, Rasa3, Vasn, Plcb1, Atoh7, Tac2, Nsg1, Nr2f1, Ldlrad4, Gm4166, C230012O17Rik,
Pfkp, Cd200l1, Tspan8, Snai2, Scrn1, Casp4, Arhgap18, Acsbg1, Slc9a2, Alox5ap, Ky, Cilp2, Fzd5, Ldhb, Elavl3, Scube1, Acadm, Zbtb8a, Itga8, Nr0b1, Spock3, Smg6, Snhg14, Gm5086, Calr3,
1700024B18Rik, Syt12, Lrfn1, Vim, Tm7sf2, Fbxo43, Meox1, Tmem207, Pnma2, Bcl11b, Rab29, Tdrd6, Platr9, Dnah2, Tmeff1, Dhx16, LOC639968, Epb41l1, Gstt4, 4931440P22Rik, Pcnx2, Dip2c, Sftpd, Mmel1, Hoxaas3,
D5Ertd605e, Tpbgl, Ppm1m, Hrk, Trpm1, Insc, GM6396, Chd5, LOC382131, Slc7a3, 4930429F24Rik, Cav2, 4930579M01Rik, Polr3gl, Phyhd1, Cnnm1, Slc35f4, Atxn1, Tnnt1, E2f8, Tub, Xlr5a, Spon1, Cyrib, Cd1d2,
Epor, Timcc, Zik1, Reg1, Gfod1, B630019K06Rik, 4930412F09Rik, Egr2, Hes6, Trav7-4, Or5p58, Coro7, Mgst1, Cyp3a13, Mgat3, Cped1, Spop, Rnf5, Trak1, Rab23, Prm2, Arhgap30, Cd109, Tent5d, Spns2,
Notch4, 9430019C24Rik, Kdm2a, 4931414P19Rik, Msrb2, Ceacam5, Slc46a3, Adamtsl1, Pla2g4a, 6330409D20Rik, Gls, 2900005J15Rik, Ric8b, Slc18a2, Or4c105, Cep78, Spats1, Ppfia2, Igkv4-90, Pramel4, S100b, Krt42, Vmn2r30, Wnt16, 4930542C21Rik,
S1pr5, EG625670, Crip3, 1700052I22Rik, Plek2, 4933407I18Rik, Or5k1, Myoz3, Oas1e, Trim14, Arhgef28, Insl6, Nt5e, Ssxb3, Ankrd6, 4930568B11Rik, Pgrmc1, Fzd9, Trim36, Mgat4e, Cela1, Rgs17, Ccdc34os, Gm13016, Gm16434,
Cyp2f2, Cacna1h, Tcim, Ffar4, Ablim1, Gm11346, B430105G09Rik, Cyp11a1, Ppp3ca, Ptchd4, BC028528, Fblim1, Palld, Cd38, Pik3r5, Cst11, Drc1, Nim1k, Them7, Or51k7, Cmas, Abtb3, Mllt3, Or7e165, A730045E13Rik,
Rtl1, Anapc4, Smim33, Pdzk1, Dixdc1, Pdcl2, Caln1, Xpnpep2, Eif4a-ps4, Cd37, Dcstamp, Anp32-ps, Gadd45a, Peg13, Tyro3, Kirrel1, Grm5, Ghr, 2310043M15Rik, Zfp827, Ppp1r9b, Them5, Prkg2, Frs3os, Itm2b,
Phf19, Pitpnc1, Potefam3e, LOC386392, Kcnc2, Timp3, Or8g34, Gsdma, Efcab3, Ubxn11, Gabra4, Egr1, B930042K01Rik, Cytl1, Spock2, Akap14, E130102H24Rik, Dmtn, 9230117E06Rik, LOC105246914, Magohb, 9430085M18Rik, Gm8149, LOC665918, Lck,
Bcl2a1c, Gm6419, Klhl40, Dclk1, Cryba1, Gap43, Esrp2, Il17rb, Pde4d, C81436, B130006D01Rik, Ankrd34a, Cyp24a1, Mybpc3, Kng2, Tpmt, Gm5409, Or56a3b, Rec8, Zfp2, 6430553K19Rik, Lsmem1, Camsap3, Krt17, Capn5,
Bcat2, Kif6, Pdzph1, Fcer2a, Khdc1c, Lrrc2, Mab21l1, Klk1b7-ps, Nos1, Gdpd3, Map10, Fmc1, Gm9918, 4930421P05Rik, Twist1, Lsm3, Cldn15, Hapln3, Akap19, Rnf207, 2410003L11Rik, Hsd17b10, Tmco6, Srgap3, Lrrc8c,
Erf, Hmcn2, Ing2, Xbp1, Etv4, Celf3, Spats2l, P2rx2, 4930405N21Rik, Or8d1b, Syt11, 2310067E19Rik, Mttp, Ifitm5, Nkx6-3, Nkain3, Slc22a4, Vmn1r237, 4930532I03Rik, Arhgap31, Tatdn3, Igkv4-86, C430042M11Rik, GM1726, Edn2,
Tceal6, Ube2dnl1, TCRA-V8, Prmt9, Sprr2g, Tnfsf11, Bcl7a, Upp1, Slc27a3, Scarb2, 4930449E01Rik, Arhgef3, Zdbf2, Vmn2r43, Psph, Rln3, Trappc2b, Defb30, Piwil4, Vpreb3, Xkr7, 9930035N15RIK, Zmiz1os1, Zfp532, C8a,
Ampd3, Alpk3, Prr9, 1700022F17Rik, EG640613, Tprg1l, Casq1, Acat2, Soat2, Mpp3, Cers6, Ripk3, Gal3st4, Scgb3a1, Dnajc22, Hoxaas2, Zfp998, Pnma8a, En1, 4732423E21Rik, 4930563F08Rik, Aldh1l1, Sorbs2, Gnb5, Pla2g2e, Apoc1,
Smtnl1, Fgf14, Nxpe4, Tbx21, Syt5, Igkv4-69, Gng3, Stk10, 6030445D17Rik, C330004M20Rik, Mxi1, Zfp536, A830018L16Rik, Aldoart2, Vill, Lgr6, Ca14, Fhit, Meox2, Mxd3, Zfp57, Odad3, 2310040G24Rik, Mcc, Kirrel2,
Tnfaip8, 4930428D20Rik, Raet1c, Slc16a7, BC066028, Gabbr1, Erg, A130038J17Rik, Ctss, 4930503L19Rik, Robo4, Bmf, Rian, Lef1, Gprin1, Napsa, 9630026C02Rik, Trappc13, Celrr, Shpk, C230040D14, Acap1, P2ry6, Thbs4, Rragd,
Cend1, Cd8b1, D730003K21Rik, Abca6, Frmd4a, Socs2, Dusp16, Miat, 2810403G07Rik, Ccdc3, Ccnd2, Diras2, Gm525, BC068281, Selenbp2, Tpm2, Snx24, Prss22, Phf21a, Capn3, 4932429P19Rik, Tiparp, D630023F18Rik, GM1354, C330026N13Rik,
Ak5, Tmem238, 9230110K08Rik, Cpeb3, Tesc, Fpr2, Gfra3, Hopx, Fbxw14, 4930432N10Rik, Selenbp1, Card9, Fcgr2b, Fbxo17, 4930461L14Rik, 2810408A11Rik, Tnfrsf21, Adamts12, Gdf10, Evc, Rnf145, H6pd, Gm3336, Ca8, E030044B06Rik,
Dnase1, Sdcbp, Spmip8, Il1rl2, Chrdl2, Lcn8, Rgs10, Padi4, 4932431L22Rik, Greb1, Lemd1, Wscd2, Prmt8, Unc13a, Kcnh8, Elk3, Marcks, Etl4, C230053D17Rik, Nkx2-4, Krt16, Gm9796, Slc7a6, Pigx, Ntrk1, Ppp1r3g,
GM1246, Gm5533, Oas2, Ca10, Prrx2, Tmt1a, Atp10d, Gm14092, Cmklr1, Slc35d3, C330026H20Rik, Pfn3, Atp13a4, Adgrg5, Chrna9, 2900041M22Rik, Npr3, Gna14, 4930432E11Rik, Ceacam2, S1pr2, Rab27a, Slc25a13, Sanbr, Gbx1,
Trav7d-6, Gast, Adamts5, BC021614, Pde10a, Defa5, 4933432G23Rik, Ankk1, 5830428M24Rik, Chgb, 9630015K15Rik, Sh2d3c, Coro2a, Fuca2, Nf2, Mast4, Hal, Or8d4, Lratd1, Nxph1, Or52r1c, Cntfr, G3bp2, B3galnt2, Gstk1,
Dnaaf3, Kcnh1, Rims4, Arhgap39, 4930429B21Rik, Accsl, Hpgd, Hspa12a, Htr5b, Calb2, Gbx2, 4921531C22Rik, Stau2, Csta2, C230066G23Rik, Mapk10, Gypc, GM7050, Prox1, Irx3, Pbp2, Ahrr, Dnai1, Dapk1, Dpy30,
Hck, Fezf2, Col27a1, Tmc3, C130089K02Rik, Ccdc40, Tex21, Serpina11, Guf1, Prdx3, Ngb, C1rl, Ikzf1, Hsd11b2, Smarca1, 2610528J11Rik, Il20ra, Nfix, Fam184b, Gm9837, Atp6v1c2, Prom2, Vil1, Nalcn, Lama1,
Cpa5, P3h4, Gucy1a1, Ptpru, Sox8, Rxrg, Shld2, Ccdc112, Trub1, Sema3b, Tiam2, Treml4, Hs3st3a1, Trpc3, Sub1, Esrrg, Armc3, 1700048B10Rik, Eya1, Gm5134, H60a, Coro2b, Gdf5, Atp8b5, Ggnbp1,
Ms4a14, Rps23rg1, Vat1l, Gsdme, Manba, Gsta4, Prrg4, Acat3, Rab33a, F2rl1, Nrn1l, Pigz, Ldlrad3, Pcp4, Pcyt1b, Snca, Thoc5, 1700093J21Rik, Clcnkb, Vcpkmt, Slc6a6, Aldh1a7, Ccdc39, 7630403G23Rik, AW146020,
Hpcal4, Asic1, 1700101G07RIK, Pcdhb21, ODZ3, 9330159F19Rik, Ephx4, Myo1g, Trim50, Qprt, Wfdc10, Gm1553, Kcnq1ot1, Slc1a3, Uggt2, Cidec, 5730416F02Rik, Plet1, Slc15a1, Gm20558, Gm32819, 2400006E01Rik, Fam234b, Asap3, Hsd17b6,
Trib2, Ncam1, Grhl3, Tmem45a, Crym, Me2, Tmem89, Rapgef4, Trps1, 9530020O07Rik, Gsg1, Galm, Ifnb1, Cfap43, Wdr95, Matn3, Sh3bgr, Smo, Cabp1, A630078F23Rik, Gm266, Slc66a2, Bnipl, Nedd4, Rab7b,
C330004N01Rik, Pde4a, L3mbtl3, Arpp21, Tril, Mef2c, BC089491, Nek6, Dnai7, Fbxo24, Tmem229a, C430039J16Rik, Crnde, Ptprm, Trav3-3, Zfp87, Klhl10, Ocm, Frrs1, Fam240a, Ppm1j, Shfl, Fgf4, Ctcflos, Tgfbi,
Adam34, Setbp1, Jak3, Rps6kl1, 3100002H09Rik, Slc52a3, Calhm5, Lhx5, Oprl1, Ntpcr, Mir670hg, Otor, Teddm3, Tafa3, Gcnt3, F730043M19Rik, Plk5, BC068157, B830012L14Rik, A730049H05Rik, Zfp521, Pla2g1b, Actn2, Tmie, Nlrp1c-ps,
Zfp72, Dnajc6, Foxn4, Myo1f, Timp4, Pipox, Slc23a2, Mbnl1, Fancd2os, Ogfod1, Twf2, Thrsp, Mettl8, Tmprss11d, Nipal1, Slc6a1, Mgst3, Mroh4, Mymx, Ppef2, 1700024G13Rik, 4930458A03Rik, B230325K18Rik, Dapp1, Spink2,
Mast1, Dmrta1, Cracd, Zfp90, BC017612, Slc36a2, Prkcb, Msantd3, Suv39h2, Ramp3, Anp32a, Tsix, Ptch2, 5031410I06Rik, Cd209f, Vstm2l, Rgs20, Rab17, Sox21, Dnah5, Slc5a11, Prkce, Abcg2, Cd1d1, Tet3,
Tubb2b, Gpc6, Flvcr1, Tmc5, Ccl19, Mtcl3, Dock10, A430010J10Rik, Dach2, Cmtm7, Slc24a1, Bphl, Tnni3, Pcdh1, Dnaaf4, Pgbd1, 1700126G02Rik, Ppip5k2, Dennd4a, Daam2, Tmem35a, Armcx1, Epop, Fggy, Mrc2,
Ntrk2, Map1a, Ddc, Ggt1, Dync1i1, Agtpbp1, Ydjc, Hsd17b1, Esam, Ugt2b34, Six3, Asxl3, Klk1b1, Cap2, Cimap3, Mip, Elovl4, Fut9, Gjb4, AI467606, Gm8437, Casq2, Myrfl, Calml4, 4930483J18Rik,
LOC330599, Tcf15, Wscd1, Bmerb1, Ikzf4, Tet1, Acer1, G0s2, Ctdspl, LOC434624, Gnb4, Cobl, Apba1, A730089K16Rik, Nphs1, Otog, Gpr161, Pgbd5, Atp1a4, Rassf5, Fbln7, Aplp1, Pax6, Smarcd1, Cdo1,
Itgb7, Vps72, Gng12, Vwa3b, Kcnk4, Adamts10, Dchs1, Trim16, Vangl2, Ecrg4, Arc, Mrps31, A130010J15Rik, Kcnk12, Hap1, Tmcc3, Fkbp10, Ppp2r5c, Moxd1, Krt28, Gm6117, Hipk4, Cdk15, Cep19, Or5p76,
AB041806, Rassf9, Hpdl, Gdpd5, Gm5606, 5033404E19Rik, Pnoc, Or4e5, Hmces, Csad, Gstm7, Rassf10, Majin, Crygn, Jazf1, Pcdha3, Awat2, Hsf5, Itga9, C330002G04Rik, Krt19, Pxdn, Cox8c, C230031I18RIK, Dtna,
Tfap2d, Ribc2, 2410152P15Rik, C330020E22Rik, Gm12250, Gtsf1l, B020011L13Rik, Slc9b2, Slitrk5, Kcnip2, Lyl1, Tnfsf9, Gpr83, Nptx2, Aebp2, Agmat, Defb36, Snorc, Txlng, Pisd, Mybpc2, Fgf15, Nipsnap1, Lrrc10, LOC552880,
Gpr156, Acacb, Hivep1, Bdh1, Hvcn1, Proc, B230209E15Rik, LOC100040223, Nrp2, Oog2, Slc22a20, Mei4, Prdm16, D930032P07Rik, Prune1, Mras, Ube2j1, Or52n5, Galk2, Fam181a, Enox1, Slc35f3, Camk1d, Lypd2, Chd9,
Kdelr3, A130078K24Rik, Sfrp1, Or5m5, Stpg1, Tal1, Cth, Ptch1, BC037703, A230048O21Rik, C77484, Ndp, Angptl4, Gm807, Anxa4, Ark2c, Mmp16, 2200002J24Rik, GM5328, Ucma, Zfp422-ps, 1700016D18Rik, Piwil1, Cand2, Aldh3b1,
Ube2ql1, C730014E05Rik, Vgll2, GM1867, Pcdhgb6, 1700023G08Rik, Nlrc4, St8sia3, Gm867, Thrb, Ms4a7, 5430402P08Rik, Grk3, Dtd2, 4930578N18Rik, Celf4, Scd1, Npl, Otop2, Mkrn2os, Capg, Dleu7, Prodh, Gm6684, Zfp606,
Or1m1, Cyp2c40, Ca12, Rhox5, 1700017J07Rik, Rrad, Or4k15b, Plppr4, En2, Ryr3, G430095P16Rik, 6030487A22Rik, Cnbd2, Sult1b1, Npy4r, LOC665276, Itpripl2, Csta1, Ctxn3, Ccdc30, Ccs, H2-DMb1, Grem2, Siglecg, Tnfrsf22,
1700042O10Rik, G6pc1, Il10, Ptprd, Tnfsf13b, B4galt4, 1700049E22Rik, Pde9a, Cd59b, Avpr1a, Ppara, B3glct, Akr1c19, Gipc2, Igsf21, Emp1, Pcsk2, 5033430I15Rik, Gbp3, Cemip2, Zic5, A930025A13Rik, Ctnnal1, Zmat4, Ttbk2,
Adprhl1, Trib1, Dpp4, Myog, Gpm6b, Slc30a10, Lrg1, Tbc1d10c, Tcp10a, Raet1d, Tbkbp1, Nlgn3, Ptn, Cd46, Lmcd1, H2-M5, Ulbp3, Gabra2, Fez1, Scn3a, Fam171b, E330033J05Rik, Spred2, Pcsk9, Sdhb,
Map9, Prcd, Nalf1, Actr3b, Hsd17b11, 1700020N01Rik, 4633402D09Rik, Atg9b, Trpm3, 5033406O09Rik, Has1, Gbp6, Cldn3, Prph2, Lix1l, Speer4c1, Spef1l, Semp2l1, Ankrd35, Actn3, Gm1322, AY074887, 2210406O10Rik, Meig1, Fhl1,
Prok2, Klk1b5, Dcun1d4, Gpx6, Zfp763, 1700029M20Rik, A630081D01Rik, 9430078G10Rik, Myo18b, Calm4, Pcdh17, Ccdc68, Tmem40, Triqk, Or6n2, Prima1, Slco1b2, Pou3f3, Trf, C1qtnf9, Myom2, Kcna1, C79589, Doc2a, Tmem179,
Mecom, Ppp3cc, Adipoq, Ssty1, A330023F24Rik, Zfp62, Spata45, Ceacam1, Sardh, 4833422M21Rik, Mtnr1b, Stc2, Enpp3, Pde1a, Btnl1, Crhbp, 2610027K06Rik, 2200001K16Rik, Stmn4, Nr1h4, Or8b3, Prok1, A730041O05Rik, Myl3, Dhodh,
Speg, Cd302, Nab2, Tenm4, 9430096G21Rik, Pot1b, Ankrd68, Cygb, Pcdhb20, Tstd1, Washc3, H1f3, Cadps2, Ifnl3, Tcf7l2, Eln, Vmn1r199, Dlx6os2, Ly6g6f, Vmn1r-ps103, Pnck, Il18bp, Rnase12, Gfpt2, Laptm5,
Tmem253, Gm5820, Ifit1, Ccdc85a, Tekt1, 9030201C23Rik, 1700108N06Rik, Chst5, Adgrd1, Tnik, 9530019H20Rik, Add3, Mrps12, Tekt2

Study: PMID:19796622
